Organism: Homo sapiens
Source: Harmonizome dataset Pathway Commons Protein-Protein Interactions
Set type: interacting protein
Association: protein-protein associations from low-throughput or high-throughput protein-protein interaction data
Measurement: association by data aggregation

Genes (1144):
RHOG, MAPK3, SF3B1, SNX5, DUT, H2AZ2, PPP2CA, PRKCI, YTHDC2, MCM5, EIF2AK2, U2AF2, HNRNPH1, ATP5F1C, KRT17, VPS16, NUP88, RPL8, NIPSNAP1, RPL10L, LDHA, ACSF2, RPS19, DNM1L, DHX15,
GABARAP, FGD3, NFKB1, SH3BP1, TCP1, LGALS7B, RPS3, PGK1, REPS1, MAPKAPK2, ATP6V1E1, PEBP1, TJP2, VAMP3, SCAMP2, SNX3, GAR1, G3BP2, IGF2BP2, RPS5, FLG2, AP2A1, CPSF1, TFG, HSDL2,
UNC93B1, SNRPC, GOLT1B, TUBB1, GALNS, EXOC8, SNX14, RAB8A, BAG4, NCBP1, NEK6, KRT1, TAF15, HSPA1L, G3BP1, PRKAG1, HNRNPD, NEU1, HSPD1, ARCN1, KLC2, VPS33B, RPL37A, RPS6KA3, MYH9,
VTA1, KCNH2, TENM3, ATP5PO, NEDD4, PABPC1, SLK, CSTA, H1-2, MAPK13, ELAVL1, YWHAB, HNRNPAB, TRIM45, CDC42, HNRNPC, TIMM50, GRWD1, HSPH1, RANBP6, RPL5, TSG101, EXOC5, TIA1, RPS14,
STX12, GPC4, PRKAA1, GOLIM4, C1QBP, HADHA, DAP3, BLOC1S2, ARHGEF10L, LYN, PRH2, MTREX, LUC7L2, PDIA6, HNRNPF, RAB15, SEC22B, PGAM5, BCAP31, RFC1, RHOT1, NUDT21, RAB5A, NF1, ASS1,
FNIP1, LSG1, ENO2, NME1, VPS35, FGD4, GSTP1, STAM, LSM2, SNRNP27, HSPA6, RPL27, MAPK1, ATP6V0C, KLC4, RALB, KRT80, CHEK1, ALDH2, HP1BP3, CLIC1, CAB39, TRAPPC5, CYP4Z2P, YWHAZ,
SNAP23, PRRC2C, CAPZB, MAP2K4, RCC2, MOSPD2, HLA-DQA2, PLEKHF2, BZW2, LGALS3BP, EXOSC1, RBM14, RRAS2, ARAF, RPL7, PPP1CA, XPO4, PYGL, STK38, ATP6V1G2, TMED10, BLOC1S1, KRT82, PHB2, GLA,
ACTB, ALDH9A1, USP9X, CPLX1, IST1, DGKQ, IRF9, HSD17B10, COA6, SERPINB2, HSPA9, RPL23, AP3D1, PHB1, HAT1, RPS15A, SACM1L, GTF2I, SERPINB3, STRAP, SRSF10, AMPD1, SPC25, UBA52, FLNA,
SCYL1, KRT2, SF3B3, HLA-DPB1, ZFPL1, ZC3HAV1L, CCT3, EXOSC4, WASHC5, ARHGAP17, RHOF, GNAQ, SNX13, HSPA8, PACSIN2, POLR1A, HLA-DQA1, DCTN2, CLTA, PSMB1, FAU, SKP1, PRMT1, EXOC2, WLS,
BIN1, PABPC4, ZWILCH, NSMAF, PLIN3, RBM34, RAB39A, GRTP1, PSMB2, TLN1, ARL15, RUFY1, STAT3, HSPA1B, KRT3, YBX1, ANXA9, ROCK1, LETM2, ARHGAP18, DDX3X, SNX2, CDK11A, SMC4, RAE1,
GSK3B, SNRNP200, RFC5, STX5, CCT7, ZW10, TRAPPC4, TELO2, PCTP, ARL6IP1, NUP210, OSBPL11, SERPINB13, MAP2K3, RAB1A, RPL31, PCBD1, AIFM1, NBR1, MAP1B, EFTUD2, SFPQ, ATG7, HLA-DRB5, PCBP1,
H1-0, RAP1GDS1, CUL3, KRT13, RPL23A, RBM4B, HADHB, NOC3L, EXOC3, SLC25A5, TARDBP, PPP2R2A, PPA1, RANBP2, TRIM21, OAT, KRT33B, VTN, TTC19, RPL11, PITPNM1, SRP14, SMARCB1, DDX24, PTP4A1,
FLII, RPS23, EXOSC10, KRT76, TUBB4B, GBF1, TUFM, CARM1, PRPF19, PTBP1, SYK, HSP90AB1, OSBPL8, CDC42BPG, RPS25, ATP1A2, TPI1, CKAP5, PHLDA3, PPP2R1B, SAMHD1, CDSN, HPRT1, RALA, DDX17,
SH3GLB1, TNRC6B, STBD1, RPL14, HSP90AA1, AGO2, SNX7, MCM3, GUCY2F, GBA1, RRAS, YWHAQ, HLA-DQB2, WDR45B, TAGLN2, TRAPPC3, CDK1, PIK3R4, RPS7, SRSF11, PGAM2, FTSJ3, SDHA, DDX21, UBC,
RIN1, FBL, STX17, HLA-B, TNFAIP8, DOK1, SNX4, SEL1L, NIPSNAP2, MAP1S, RBBP6, H2BC13, HSPA4L, SPTBN1, EEF1A1, RAP2B, PSMA6, SNRPD1, GOSR1, NIBAN2, KHDRBS1, KRT78, RAC1, DSG4, PTK2,
ACADM, KYAT3, RPL30, VPS11, KRT16, SERPINH1, KARS1, HTT, ARAP3, PSAP, XRN2, AAMP, EHD1, SCAMP3, EPDR1, GPI, YTHDF2, SNRNP70, POLR2A, MATR3, HIP1, NEK9, HYOU1, CCT8, TAOK1,
DTNBP1, SEC23B, ERGIC1, TGM3, SEPTIN9, ATP5F1B, SFT2D2, WDR77, ARHGEF26, PLOD1, SMARCA4, FLNB, AGO1, PIP, YKT6, NIP7, RPS6, CDC5L, PHGDH, GNA11, ATP6V1D, BLOC1S4, DNAJA1, VRK1, SMAD4,
SFN, SNRPA, CDK4, DYNLL1, HNRNPDL, RAB43, MYBBP1A, VPS36, SRSF3, HNRNPK, WBP2, PRDX4, PDXK, HLA-DRA, TMC1, TUT4, STX4, HSD17B4, RUVBL2, HNRNPH2, CSNK2A2, GART, BCAS2, EPB41L2, CUX1,
APOBEC3B, HLA-DQB1, RAB11FIP5, EXPH5, CKB, MON2, NAP1L1, NAPA, STX3, PIK3R1, RSU1, SEPTIN2, HSPA4, KRT24, WASHC4, RPF2, KRT6B, KRT71, ARHGEF1, RDX, RPS20, ECH1, AP2B1, GFAP, PTPN6,
ATG16L1, ACOX1, GMPPA, GINS2, HOOK2, NOP2, DYNC1LI1, STAT5B, RAB21, HSP90AA2P, HAUS1, LAMTOR3, IARS1, RANGAP1, CCT2, RAB2A, AP3B1, HIP1R, GYG1, ILF3, GTF3C3, PRPH, CYP2C8, TBC1D10B, NUDT1,
MAD2L1, RPL13, HAX1, RHEB, RPL4, MVD, PSMC4, RCBTB1, RPL36, SYNCRIP, NKRF, NAPG, ANXA7, C18orf32, SEPTIN11, EHD4, SRSF2, RPL7A, VPS51, HLA-DRB1, PICK1, ATP6V1H, SEC23A, EWSR1, PAIP2,
MTOR, ABI1, HNRNPM, WASH2P, PRPF38B, HNF4A, SCAMP1, PLA2G4A, SRSF5, TAP1, RPL10, EEF1G, DSC2, ACAP2, LYAR, AHCY, TUBB, CISD2, TUBA4A, SEPTIN7, TSR2, RAB3GAP2, PRMT5, SCFD2, RPS2,
HSPE1, VPS45, MPP2, STRBP, PRKCZ, VAPA, PLEKHA1, VPS39, TEFM, ATP5F1A, TXN, COG5, SDHB, PLEC, IGF2BP1, DNAJB1, H4C6, RAB20, PSME3, EXOC1, MTPN, SEPTIN8, EPB41L5, EEF1B2, CAD,
NKIRAS2, MYL6, STXBP2, RRP1, DAZAP1, PPP2R2B, CHMP6, ARHGAP1, EEF2, SUMO2, BCKDHA, SRRM2, RPS4X, ATP6V1B2, CDC23, UNC80, PPP1CC, IPO5, SH3GL2, DUSP3, RPTN, TNK1, PCBP2, CALM1, HNRNPR,
ALDH3A2, TBC1D17, GDI2, TMED1, KHSRP, ILF2, ARFGEF1, MAPK8, SNX8, SNRPE, SNRPF, ATP5MG, AP2M1, SUPT16H, SEC24A, RPL18A, TTI1, SMARCC1, STX18, SSB, WDFY3, RPS17, PTPN9, HAUS3, LANCL1,
PKP1, PFN1, DSG1, NAP1L4, AGL, DYNC1LI2, RPL21, MARS1, FNBP1L, SRRT, CIRBP, GM2A, FLCN, STAT5A, KLC1, ENO1, RAB5B, CLTCL1, JUP, ABR, PLAUR, GOLPH3L, CCT4, KBTBD6, AP1S1,
CAT, NIF3L1, RTRAF, EGFR, OSBP, RPL18, CRKL, SEC24C, NCOA7, FIG4, EIF6, GARS1, VIM, COXFA4, CDC42BPB, WDFY1, S100A8, LLGL1, MDH2, RPL24, PKM, RPL34, COG3, PDHB, TRA2A,
LEMD3, RFC4, PPIA, PPT1, GPC6, ARFRP1, CFL1, SMC1A, CDK5, KIF11, PLOD3, EIF5A, GRSF1, ARFGEF2, ANAPC7, SYNJ2BP, DLD, GSN, CLASP2, AHSA1, PRKAR2A, DSP, NAGLU, SDF4, STAT1,
VPS18, RPL12, LRRC15, SH3GLB2, ATG3, ECSIT, COPB2, PRKAB1, ZNF510, S100A11, PCYOX1, ERBIN, RPS8, CLN5, PHLDA2, DDOST, DHX9, SHD, HNRNPUL1, HGS, EXOC4, YAE1, SNX1, CDIPT, PRDX3,
DCD, PUF60, GNL3, NAAA, SPTAN1, SEC61G, CHP1, SNX17, HNRNPA3, BAG3, TEX10, PSPC1, URGCP, H2BC21, ANXA4, STX7, RB1, CALR, LARP1, HSPA7, THOC6, JAK1, F7, RAB13, DDX5,
AHNAK, RAB35, GALC, PDIA3, ITPK1, RPL3, CANX, CBS, CNN3, LIN7C, RPS10, C8orf33, CASP7, KRT6C, STK39, RPLP1, IRGQ, MAP2K2, ACTN1, PSMB5, POLR2E, KRT4, RPS18, USO1, YWHAE,
RPS6KA5, PRDX2, NF2, PLEK2, EIF5A2, PABPN1, MVP, SNRPB, FUS, PURA, HLA-DRB3, RHOT2, AP3M1, IGKV1-5, H2AC4, GTPBP4, LIN7A, TGFBRAP1, USE1, DIAPH1, CBR3, SNRPD3, SMC3, DYNC1I2, KRT14,
RO60, KRT9, COG4, STEAP3, EZR, RPS24, IGF2BP3, DOK7, DOP1B, U2AF1, ANXA2, CLCN7, DHX57, MAPK14, CDC42SE2, WDR5, BCL2L2-PABPN1, NOM1, GOPC, SERPINB4, ANXA1, CALML5, VAC14, ERLIN2, RIC8A,
PSEN1, VPS37B, FAM91A1, TOP1, ACTA2, TGM1, XPO7, DOCK5, BAIAP2, CKAP4, PRDX6, ARG1, GYS1, CPSF6, RAB1B, TBC1D2B, CLTC, COPE, SLC25A6, MEPCE, EXOC6, KRT75, MYOF, EXOC7, ILK,
PLS3, ARL2, EPRS1, SSR4, HSPB1, MCM2, XPOT, PDCD4, ACTBL2, KNTC1, FBXO6, EPHB2, VAPB, NSF, GAPVD1, HNRNPA0, HLA-DPA1, VPS25, CTPS1, DDX27, AZGP1, PRPF6, EPPK1, MCCC2, RBX1,
UBA5, SEC61B, RAB33B, CCT6A, WDR62, KRT5, ANXA6, SRSF7, NUCLEOLIN, PFN2, HNRNPH3, DDX1, SEPTIN10, ADRM1, ELMO3, RBBP4, VPS26A, EEF1A2, HOOK1, KRT85, ARL8B, ANK2, LMNA, VDAC2, SF3B4,
CSNK1D, RPL7L1, GOLGA7, TMEM160, NPM1, DPF2, ACACA, STARD7, TBC1D1, KRT10, CASK, GAPDH, DYNLRB1, SNRPG, RPLP2, SMARCC2, SELENBP1, OSBPL3, GPRC5A, KRT35, DKC1, CHTOP, P4HB, ALYREF, LAMP1,
RRS1, COPB1, HNRNPA2B1, PRPF39, MIF, RSL1D1, SNX15, LAMP2, PDS5B, IGHG2, TUBB2A, RPS13, RPS11, SLC25A3, DLAT, PRDX1, MTHFD1, TAP2, PPP2R1A, HNRNPL, PMF1, YBX3, RAB18, NACA, FTO,
HACD3, POF1B, RPS6KA4, VPS29, RCN2, CLPB, RABL2A, SMAD2, TTBK2, MOV10, RPL28, SSBP1, ARL5A, CTNNBIP1, TIAL1, KRT6A, MSH6, XRCC6, TSLIG3A, IGHM, PTPN1, PCMT1, NUDT16L1, VPS28, BUB3,
CHD4, NUP214, DNAAF4, ANKFY1, EBNA1BP2, TRAP1, SNX12, ATP6V1A, RFC2, ARF1, RPLP0, DHX36, SNF8, RBM28, CSTB, RPL10A, TUBA1C, RPL13A, PRKDC, ARF6, SRSF1, OXSR1, TM9SF1, DOCK1, MOB1B,
NEDD1, ARHGAP8, ZC3H4, HLA-DRB4, SLC30A9, RPL6, AP2A2, ATR, DGAT2L7P, VPS33A, TUBGCP2, PSMC3, RAB25, RPL15, RMND1, SNX6, TBC1D9B, NAMPT, H1-10, SQSTM1, S100A9, SEC31A, ATG4B, TBC1D15, BRIX1,
COPZ1, EXOSC9, ERBB3, STOML2, S100A16, APPL2, EXOSC3, GLB1, ALB, VASP, RPL26L1, PDZD8, PACS1, ABHD14A, RPL22, SNAP29, IMPDH2, EIF4A1, FASN, RAB9A, CIB1, GOSR2, RANBP1, TRIM28, KRT77,
RPL19, MVB12A, PDS5A, RAP1A, HNRNPA1, RPS6KA1, NCAPG, ZNF638, GABARAPL1, PPP3CB, TSR1, RINT1, CD74, KEAP1, SCAMP4, RHOA, GABARAPL2, TAOK3, SGK3, XRCC5, ALDOC, KRT31, TF, SNTB2, MYO6,
SRSF4, DDB1, GTPBP1, LRBA, RPN1, NRAS, PPM1B, PDCD6, ATP6V1C2, TBC1D4, STAT6, TXLNA, U2SURP, STIP1, RAB7A, DLST, KIF5B, NCSTN, DHX30, DNAJC10, ACAT1, RPS16, SH2D3A, RNMT, VPS52,
SIGMAR1, GOLPH3, SNX27, AGK, SNX9, QPCT, RPS9, WDR11, PITPNA, HSPA5, NUDC, HNRNPU, AP3S1, SEC61A1, ERGIC2, GADD45GIP1, SERBP1, PTK2B, CTSD, LGMN, RTCB, HSP90B1, BNIP1, SEC24B, SCARB2,
EXOSC2, FERMT1, SNRPD2, ARHGEF2, SNAPIN, YIF1A, STXBP3, PWP1, AAK1, TSC1, RPL35A, VSIG8, PEPD, NXF1, RBM39, RBMXL2, PAICS, POFUT2, PLRG1

Gene list: CTSA
cathepsin A. This gene encodes a glycoprotein which associates with lysosomal enzymes beta-galactosidase and neuraminidase to form a complex of high molecular weight multimers. The formation of this complex provides a protective role for stability and activity. Deficiencies in this gene are linked to multiple forms of galactosialidosis. Alternatively spliced transcript variants encoding different isoforms have been found for this gene. [provided by RefSeq, Jul 2008] (NCBI Entrez Gene Database, 5476)
Link: http://www.ncbi.nlm.nih.gov/gene/5476
